# TG(20:4(8Z,11Z,14Z,17Z)/24:0/22:5(7Z,10Z,13Z,16Z,19Z))

Organism: Homo sapiens
Source: Harmonizome dataset HMDB Metabolites of Enzymes
Set type: metabolite
Association: protein-metabolite associations by manual literature curation
Measurement: association by literature curation

Genes (34):
CPT2, MTTP, APOB, CES1, CETP, PNLIP, DGAT2, CPT1B, LIPE, LIPG, MGLL, LPL, PNLIPRP1, CPT1A, CEL, APOC3, CD36, PNLIPRP2, MOGAT2, PNPLA4, APOA4, LIPC, P4HB, LIPA, PNPLA3,
MOGAT1, APOA1, LIPF, SLC27A1, DGAT1, APOE, MOGAT3, APOA5, PLB1

Link: http://www.hmdb.ca/metabolites/HMDB55568
